Organism: Homo sapiens
Source: GeneSigDB
Tissue: Lymphoma
Study organism: Human
Platform: Custom cDNA Array
Source paper: PMID 15479729, Table21

Genes (17):
BATF, ATF3, STAT3, SUB1, MEF2A, ATF6, TCF4, BCL6, STAT2, NFIC, SOCS3, MYB, TFEC, E2F1, XBP1, STAT1, TFDP1

Signature: Lymphoma_Guedez05_17genes
Table 2. Changes in B-cell transcription regulators * Average (log ratio) of 3 arrays (P < .0005)
